# EVX2 (even-skipped homeobox 2)

Organism: Homo sapiens
Source: ChEA3 tissue library, prostate
Content: genes co-expressed with the factor in samples of this tissue

Co-expressed genes (300):
SLC14A1, HOXD13, SMCO2, SLC20A2, GALNT5, FOXQ1, HBEGF, ITGB8, CD55, MYZAP, LAYN, CEACAM1, RPL17P11, KLF5, CLDN1, ITGA2, TRAF1, LIPM, RPL7P25, SGPP2, AC016831.3, RGCC, RP6-99M1.1, MAST4, MAPK6P3,
AC114812.10, EDN1, RP3-389A20.5, TACSTD2, FBXW10B, RPL36AP33, DST, ETS2, CLIC6, MMP3, MACC1, RP11-385D13.1, RP11-136F16.2, IFNA1, AC016831.5, SERTAD2, PPP4R4, RAD51AP2, TNFRSF21, LYST, RP11-640B6.1, IFNE, AC005105.2, SOX7, ZBTB7C,
OTUD4, IFNA22P, TPM4, DHRS9, MET, CAMK1G, MPZL2, GAREM1, RP11-247I13.6, CPA6, OR2A3P, FGFR2, RP11-62J1.3, RP11-697G4.4, BACH2, NAV2, UGT1A5, WFDC2, IFNWP2, IL13RA2, KRT15, HAS2, PPTC7, GADD45A, SYF2P2,
WARS1P1, ATP2B4, FLRT3, GCLM, RP11-15J10.1, NR1D1, CD59, C3orf52, SERPINB2, RPS2P44, VN1R11P, TNFAIP3, VSNL1, KRTAP3-1, ARHGAP21, CTA-276O3.4, AC013444.1, HSPD1P21, CD40, SMAD3, CYP4F11, KCNQ5, BMP2, HMGN1P17, TIAM1,
STOM, MYO1B, KRT23, PLCXD2, NFKB1, ZSWIM6, TMPRSS11A, RP11-530N7.2, ELF1, INPP1, GAPDHP49, GCSAM, SLC9C1, GRHL1, DUOXA1, TAB2, PRDM1, RUNX2, RARB, SLK, NFE2L2, GABRP, GPX2, IRAK2, VGLL1,
SACK1B, IFNA20P, TMPRSS11D, GPRC5B, SNX9, CAB39, SERPINE3, IL2RG, NTN4, CCL7, SCGB1A1, RP11-314N13.10, ETV6, RPSAP64, RNASE7, ABLIM1, RSL24D1P8, RP11-462B18.3, RPL7P35, SALL3, HSPB8, KRT40, SPART, MUC4, NRG1,
IRF2, HIVEP2, NOP56P3, EPHX3, CXCL17, NLRP7, CCL2, VWA5A, ELK3, CCNB1IP1P2, KLF4, NLGN4Y, BMAL2, SPRY2, LPAR6, LYLDT1, NDUFB4P11, KLK10, N4BP1, CLCA4, RPL23AP55, IFNGR1, CDH22, OR2A7, PSTPIP2,
GABRE, AGKP1, NIPAL4, SDR42E1, CLCF1, JTBP1, RP11-624D20.1, ITGA6, STAT5A, TMEM43, NAV3, RP11-113K21.3, BMS1P13, PKP2, DENND2C, ATP5MFP6, MXD1, RP11-1007J8.1, FHL2, RNASE8, TCEAL2, ADAMTS9, VSIG2, NDUFAF4P2, FAS,
ITGB1P1, ANKRD22, MTUS1, NCCRP1, CXorf65, TENT5A, CEACAMP6, CEACAM5, AC068491.3, ADGRF1, ANO6, FOXI2, RP11-718M20.5, SESTD1, NTF3, MTSS1, HIVEP1, PHF11, CEACAM6, CEACAMP11, CDC50B, PARM1, TCEA1P1, LGALS3, EIF1P1,
RESF1, PHB1P2, PLIN2, MYO5B, PTGS2, SH3RF2, PGAP4, FGD6, FAM110C, LOXL4, CEACAMP7, CXCL16, FRMD6, USP31, AC006499.2, FABP5P5, AIG1P1, ETS1, RP11-214K3.5, EVA1C, RP11-170L3.4, AHR, KDSR, IFNGR2, IL23A,
SLC25A28, DSC3, DOCK9, CRIPTOP7, RP11-54C4.2, CYP4F12, IFFO2, CREB5, LCN2, H3P26, RARRES1, FBXO32, RHBDD1, GCNT3, GPRC5A, HNRNPDL, OR7E7P, ARL14, WDR95P, DDX18, GLIPR1, GRAMD2B, CTD-2207O23.3, ROR2, CTD-2370N5.3,
AUTS2, ADAD1P2, SACK1C, NDRG2, RGS17P1, SCAF4, SEPTIN7P1, LMO2, GPAT3, RP11-343B22.2, SPRED2, BCL2, ACVR1, KCNAB1, APOL1, WNT5B, PDLIM4, GATA3, EGR4, VILL, PRRC2C, EID3, TMPRSS4, TRIM29, RP11-635N19.2
